Organism: Caenorhabditis elegans
Source: WormBase development annotations

Genes expressed at this stage: WBPaper00040986 (110):
mel-28, C25D7.10, hlh-26, nhr-2, ref-2, elt-2, mir-57, fkh-4, ceh-43, nhr-171, nhr-23, nhr-79, pal-1, dsl-1, pax-3, eef-1A.1, myrf-2, nhr-69, ref-1, elt-6, his-72, lin-11, ceh-21, lin-26, nfyb-1,
tbx-38, hlh-16, lgmn-1, sup-37, nhr-25, irx-1, moe-3, glp-1, ceh-27, rad-54.L2, ceh-32, pbrm-1, cep-1, mab-5, tlp-1, mir-61, nob-1, sma-9, egl-27, mep-1, rbm-26, T22C8.3, tbx-11, zip-9, C50F7.5,
swsn-7, ges-1, die-1, dpy-31, lin-39, egl-5, dmd-4, eor-1, pgp-3, lin-1, attf-4, mml-1, sdz-38, B0310.2, F16B12.6, tbx-35, cwn-1, saeg-2, attf-2, ceh-36, alr-1, cnd-1, cdc-5L, hlh-3, ceh-6,
nhr-49, F21D5.9, vab-7, lin-13, pros-1, mnm-2, elt-1, madf-10, ceh-41, R144.3, tbx-9, ceh-16, hmg-1.2, hlh-1, hnd-1, lir-2, nhr-68, tps-2, zip-8, unc-130, lsy-27, nhr-57, sdz-28, dpl-1, pgp-2,
tbx-8, dhhc-10, pes-1, tbx-37, nhr-67, lin-32, pha-4, isw-1, ttx-3, gadr-1

Life stage: 222 min post first-cleavage Ce
The time period encompassing the 222nd minute post first cleavage at 20 Centigrade with respect to Sulston's lineage tree.
Identifier: WBls:0000333
Parent terms: is a occurrent; is a C. elegans life stage occurring during gastrulation; part of gastrulating embryo Ce
